# Multipotent hematopoietic stem cell, Bone marrow

Organism: Mus musculus
Source: CellMarker 2.0
Tissue: Bone marrow
Condition: normal

Marker genes (7):
- Slamf1 (signaling lymphocytic activation molecule family member 1): reported as CD150; experiment (PMID 33077975)
- Dach1-GFP: experiment (PMID 33077975)
- Flt3 (FMS-like tyrosine kinase 3): experiment (PMID 33077975)
- Ly6a (lymphocyte antigen 6 family member A): reported as Sca-1; experiment (PMID 33077975)
- Cd48 (CD48 antigen): experiment (PMID 33077975)
- Kit (Kit proto-oncogene receptor tyrosine kinase): experiment (PMID 33077975)
- IL-7R: experiment (PMID 33077975)

Papers: A new lymphoid-primed progenitor marked by Dach1 downregulation identified with single cell multi-omics. Nature immunology 2020 (PMID 33077975)
